PRKCZ (protein kinase C zeta)
Homo sapiens, KEA3, GTEx.coexp library

Content: genes co-expressed with the kinase across GTEx samples

Co-expressed genes (300):
AAK1, ABCB9, ABCG4, ABHD8, ACSL6, ACTL6B, ADAM11, ADAM22, ADCY1, ADD2, ADGRB3, ADGRL1, AGAP2, AGAP3, AMER3, ANK2, ANKRD34C-AS1, AP3B2, APBA1, APBA2, APBB1, APC2, ARHGAP44, ARHGDIG, ARK2C,
ASIC2, ATP1A3, ATP2B2, ATP2B3, ATP6V0A1, ATP6V0E2, ATP6V1G2, B4GALNT1, BEND6, BEX2, BRINP1, BRSK1, BRSK2, BSN, C14orf132, CA10, CA11, CACNA1B, CACNB4, CACNG2, CACNG7, CALM1, CALN1, CAMK2B, CAMTA1,
CASKIN1, CCDC184, CCSAP, CDH10, CDH18, CDH22, CDK5R1, CELF4, CELF5, CEND1, CEP15, CHRNB2, CLIP3, CLSTN1, CLVS1, CLVS2, CNKSR2, CNNM1, CORO2B, CPLX1, CPLX2, CPNE6, CPT1C, CRTC1, CSMD1,
CTXN2, DENND6B, DGCR5, DIRAS2, DISP2, DLG4, DLGAP1, DLGAP3, DNAJC5, DNM1, DNM3, DOC2A, DOCK3, DPF1, DPP6, DYNC1I1, EFR3B, ELAVL3, ENO2, FAIM2, FAM120A2P, FAM131B, FAM135B, FAM169A, FAM171A2,
FAM234B, FAM241B, FBLL1, FBXO41, FBXO44, FRRS1L, FSD1, GABRA1, GABRB2, GABRD, GABRG2, GALNT9, GDAP1, GDAP1L1, GDI1, GDPD1, GNG3, GOLGA7B, GPM6A, GPR137C, GPR158, GPR162, GPRIN1, GRIA2, GRIA4,
GRIN1, GRIPAP1, GRM1, HPCAL4, HTR5A, HTR5A-AS1, IGLON5, IGSF21, IGSF8, INA, IQSEC2, IQSEC3, JAKMIP2, JPH4, KBTBD11, KCNA1, KCNA2, KCND2, KCNIP4, KCNJ9, KCNQ2, KCNT1, KCTD8, KIAA0319, KIAA0513,
KIAA1549L, KIF1A, KIF3A, KIF3C, KIF5C, KIFC2, KLC1, KLC2, KNDC1, KRT222, LHFPL4, LINC01284, LMTK3, LRRC4, LRRC4B, LRRTM2, LRRTM3, LZTS3, MADD, MAGEE1, MAGEE2, MAP3K9, MAP7D2, MAPK8IP2, MAPK8IP3,
MAPK9, MAPT, MGAT3, MIR9-3HG, MLLT11, MTMR7, MYO5A, MYT1L, NAP1L2, NAPB, NDRG3, NDRG4, NDST3, NECAP1, NMNAT2, NOL4, NOS1AP, NPM2, NRXN2, NTM, NYAP1, OLFM3, OPCML, PABPC1L2A, PABPC1L2B,
PACSIN1, PAK5, PANX2, PCDHA1, PCLO, PCNX2, PDZD4, PDZD7, PGBD5, PHYHIP, PNMA8A, PODXL2, PPM1H, PPP2R5B, PRMT8, PRR36, PRRT1, PRRT3, PSD3, PTPRR, PURG, RAB15, RAB39B, RAB3A, RAB3IP,
RALYL, RASGRF1, REEP2, RGS7, RHBDL1, RIMKLA, RIMS1, RIPPLY2, RIT2, RNF112, RNFT2, RPH3A, RTN1, RTN4R, RUNDC3A, SAMD14, SCAMP5, SCN2A, SCN2B, SEPTIN3, SEZ6, SH3GL2, SLC12A5, SLC35F3, SLC4A10,
SLC6A17, SLC8A2, SMIM13, SMIM18, SNAP25, SNAP25-AS1, SNAP91, SNCB, SPOCK2, SPTAN1, SPTBN4, SRGAP3, SRRM4, STMN2, STMN3, STX1B, STXBP1, STXBP5L, SULT4A1, SV2A, SV2B, SVOP, SYN1, SYNGR1, SYNGR3,
SYNJ1, SYP, SYT3, TAGLN3, TCEAL5, TCEAL6, TMEM132E, TMEM151B, TMEM229B, TMEM240, TMEM59L, TRIM37, TRIM46, TRIM9, TSPYL4, TTBK1, TTC9B, TUBB4A, UNC13A, UNC5A, UNC80, VAMP2, VPS53, VSTM2B, YPEL4
